# ubiquitin protein ligase binding

Organism: Candida tropicalis MYA-3404
Source: Gene Ontology annotations
Aspect: molecular function
Evidence codes: IEA electronic annotation

Binding to a ubiquitin protein ligase enzyme, any of the E3 proteins.

Genes annotated directly: enables, IEA (4):
- CDC53 (cullin)
- CTRG_01046 (cullin)
- CTRG_05682 (anaphase promoting complex subunit 2)
- RTT101 (cullin)

Identifier: GO:0031625
Synonyms: ubiquitin ligase binding
Parent terms: is a ubiquitin-like protein ligase binding
